# Arthrogryposis, renal dysfunction, and cholestasis 1

Organism: Homo sapiens
Source: DisGeNET, all sources
Class: Disease or Syndrome

Score 0.3 or more (2):
- VPS33B (VPS33B late endosome and lysosome associated)
- VIPAS39 (VPS33B interacting protein, apical-basolateral polarity regulator, spe-39 homolog)

Score below 0.1, mostly text-mined (14):
- GGT1 (gamma-glutamyltransferase 1)
- ARC (activity regulated cytoskeleton associated protein)
- GGTLC1 (gamma-glutamyltransferase light chain 1)
- GGTLC5P (gamma-glutamyltransferase light chain 5 pseudogene)
- GGTLC3 (gamma-glutamyltransferase light chain family member 3)
- GGT2P (gamma-glutamyltransferase 2, pseudogene)
- GGTLC4P (gamma-glutamyltransferase light chain 4 pseudogene)
- LOC102724197 (inactive glutathione hydrolase 2)
- ALPL (alkaline phosphatase, biomineralization associated)
- AVPR2 (arginine vasopressin receptor 2)
- GFI1B (growth factor independent 1B transcriptional repressor)
- VPS39 (VPS39 subunit of HOPS complex)
- VPS33A (VPS33A core subunit of CORVET and HOPS complexes)
- TMUB1 (transmembrane and ubiquitin like domain containing 1)

UMLS: C1859722
